Organism: Gallus gallus
Source: miEAA, miRBase Seed family mature

microRNAs (2):
gga-miR-144-3p gga-miR-101-3p

microRNA set: UACAGUA
